Organism: Homo sapiens
Source: Harmonizome dataset Reactome Pathways 2024
Set type: pathway
Association: protein-pathway associations from curated pathways
Measurement: association by literature curation

Genes (756):
A4GALT, AACS, ABCA1, ABCB11, ABCB4, ABCC1, ABCC3, ABCD1, ABCG2, ABHD3, ABHD4, ABHD5, ACAA1, ACAA2, ACACA, ACACB, ACAD10, ACAD11, ACADL, ACADM, ACADS, ACADVL, ACAT1, ACAT2, ACBD4,
ACBD5, ACBD6, ACBD7, ACER1, ACER2, ACER3, ACHE, ACLY, ACOT1, ACOT11, ACOT12, ACOT13, ACOT2, ACOT4, ACOT7, ACOT8, ACOT9, ACOX1, ACOX2, ACOX3, ACOXL, ACP6, ACSBG2, ACSF2, ACSF3,
ACSL1, ACSL3, ACSL4, ACSL5, ACSL6, ACSM3, ACSM6, ACSS3, AGK, AGMO, AGPAT1, AGPAT2, AGPAT3, AGPAT4, AGPAT5, AGPS, AGT, AHR, AHRR, AKR1B1, AKR1B15, AKR1C1, AKR1C2, AKR1C3, AKR1C4,
AKR1D1, ALAS1, ALB, ALDH3A2, ALDH3B1, ALDH3B2, ALOX12, ALOX12B, ALOX15, ALOX15B, ALOX5, ALOX5AP, ALOXE3, ALPI, AMACR, ANGPTL4, ANKRD1, APOA1, APOA2, APOA5, ARF1, ARF3, ARNT, ARNT2, ARSA,
ARSB, ARSD, ARSF, ARSG, ARSH, ARSI, ARSJ, ARSK, ARSL, ARV1, ASAH1, ASAH2, AWAT1, AWAT2, B3GALNT1, B3GALT4, B3GNT5, B4GALNT1, B4GALT5, B4GALT6, BAAT, BCHE, BDH1, BDH2, BMAL1,
BMX, CARM1, CAV1, CBR1, CBR4, CCNC, CD36, CDIPT, CDK19, CDK8, CDS1, CDS2, CEPT1, CERK, CERS1, CERS2, CERS3, CERS4, CERS5, CERS6, CERT1, CGA, CH25H, CHAT, CHD9,
CHKA, CHKB, CHPT1, CIDEA, CIDEC, CLOCK, CPNE1, CPNE3, CPNE6, CPNE7, CPT1A, CPT1B, CPT2, CRAT, CREBBP, CRLS1, CROT, CSNK1G2, CSNK2A1, CSNK2A2, CSNK2B, CTSA, CUBN, CYB5B, CYP11A1,
CYP11B1, CYP11B2, CYP17A1, CYP19A1, CYP1A1, CYP1A2, CYP1B1, CYP21A2, CYP24A1, CYP27A1, CYP27B1, CYP2C19, CYP2C8, CYP2C9, CYP2D6, CYP2E1, CYP2J2, CYP2R1, CYP2U1, CYP39A1, CYP3A4, CYP46A1, CYP4A11, CYP4A22, CYP4B1,
CYP4F11, CYP4F2, CYP4F22, CYP4F3, CYP4F8, CYP51A1, CYP7A1, CYP7B1, CYP8B1, DBI, DDHD1, DDHD2, DECR1, DECR2, DEGS1, DEGS2, DGAT1, DGAT2, DGAT2L6, DHCR24, DHCR7, DHRS7B, DPEP1, DPEP2, DUSP23,
EBP, ECHS1, ECI1, ECI2, EHHADH, ELOVL1, ELOVL2, ELOVL3, ELOVL4, ELOVL5, ELOVL6, ELOVL7, ENPP6, ENPP7, EP300, EPHX2, ESRRA, ETNK1, ETNK2, ETNPPL, FA2H, FAAH, FAAH2, FABP1, FABP12,
FABP2, FABP3, FABP4, FABP5, FABP6, FABP7, FABP9, FADS1, FADS2, FAM120B, FAR1, FAR2, FASN, FDFT1, FDPS, FDX1, FDX2, FDXR, FHL2, FIG4, FITM1, FITM2, FUT1, FUT2, G0S2,
GAL3ST1, GALC, GBA1, GBA2, GBA3, GC, GDE1, GDPD1, GDPD3, GDPD5, GGPS1, GGT1, GGT5, GK, GK2, GK3, GLA, GLB1, GLB1L, GLB1L2, GLB1L3, GLIPR1, GM2A, GNPAT, GPAM,
GPAT2, GPAT3, GPAT4, GPCPD1, GPD1, GPD1L, GPD2, GPS2, GPX1, GPX2, GPX4, GRHL1, GSTM4, HACD1, HACD2, HACD3, HACD4, HACL1, HADH, HADHA, HADHB, HAO2, HBG1, HDAC3, HELZ2,
HEXA, HEXB, HILPDA, HMGCL, HMGCLL1, HMGCR, HMGCS1, HMGCS2, HPGD, HPGDS, HSD11B1, HSD11B2, HSD17B1, HSD17B11, HSD17B12, HSD17B13, HSD17B14, HSD17B2, HSD17B3, HSD17B4, HSD17B7, HSD17B8, HSD3B1, HSD3B2, HSD3B7,
IDI1, IDI2, INPP4A, INPP4B, INPP5D, INPP5E, INPP5F, INPP5J, INPP5K, INPPL1, INSIG1, INSIG2, KDSR, KPNB1, LBR, LCLAT1, LDLRAP1, LGMN, LHB, LIPE, LIPH, LIPI, LPCAT1, LPCAT2, LPCAT3,
LPCAT4, LPGAT1, LPIN1, LPIN2, LPIN3, LRP2, LSS, LTA4H, LTC4S, M6PR, MAPKAPK2, MBOAT1, MBOAT2, MBOAT7, MBTPS1, MBTPS2, MCAT, MCEE, ME1, MECR, MED1, MED10, MED11, MED12, MED13,
MED13L, MED14, MED15, MED16, MED17, MED18, MED19, MED20, MED21, MED22, MED23, MED24, MED25, MED26, MED27, MED28, MED29, MED30, MED31, MED4, MED6, MED7, MED8, MED9, MFSD2A,
MFSD2B, MGLL, MID1IP1, MIGA1, MIGA2, MLYCD, MMAA, MMUT, MOGAT1, MOGAT2, MOGAT3, MORC2, MSMO1, MTF1, MTM1, MTMR1, MTMR10, MTMR12, MTMR14, MTMR2, MTMR3, MTMR4, MTMR6, MTMR7, MTMR8,
MTMR9, MVD, MVK, NCOA1, NCOA2, NCOA3, NCOA6, NCOR1, NCOR2, NDUFAB1, NEU1, NEU2, NEU3, NEU4, NFYA, NFYB, NFYC, NPAS2, NR1D1, NR1H2, NR1H3, NR1H4, NRF1, NSDHL, NUDT19,
NUDT7, OCRL, OLAH, ORMDL1, ORMDL2, ORMDL3, OSBP, OSBPL10, OSBPL1A, OSBPL2, OSBPL3, OSBPL5, OSBPL6, OSBPL7, OSBPL8, OSBPL9, OXCT1, OXCT2, PCCA, PCCB, PCTP, PCYT1A, PCYT1B, PCYT2, PECR,
PEMT, PEX11A, PGS1, PHOSPHO1, PHYH, PI4K2A, PI4K2B, PI4KA, PI4KB, PIAS4, PIK3C2A, PIK3C2B, PIK3C2G, PIK3C3, PIK3CA, PIK3CB, PIK3CD, PIK3CG, PIK3R1, PIK3R2, PIK3R3, PIK3R4, PIK3R5, PIK3R6, PIKFYVE,
PIP4K2A, PIP4K2B, PIP4K2C, PIP4P1, PIP5K1A, PIP5K1B, PIP5K1C, PISD, PITPNB, PITPNM1, PITPNM2, PITPNM3, PLA1A, PLA2G10, PLA2G12A, PLA2G15, PLA2G1B, PLA2G2A, PLA2G2D, PLA2G2E, PLA2G2F, PLA2G3, PLA2G4A, PLA2G4B, PLA2G4C,
PLA2G4D, PLA2G4E, PLA2G4F, PLA2G5, PLA2G6, PLA2R1, PLAAT1, PLAAT2, PLAAT3, PLAAT4, PLAAT5, PLB1, PLBD1, PLD1, PLD2, PLD3, PLD4, PLD6, PLEKHA1, PLEKHA2, PLEKHA3, PLEKHA4, PLEKHA5, PLEKHA6, PLEKHA8,
PLIN1, PLIN2, PLIN3, PLPP1, PLPP2, PLPP3, PLPP6, PMVK, PNPLA2, PNPLA3, PNPLA4, PNPLA5, PNPLA6, PNPLA7, PNPLA8, POMC, PON1, PON2, PON3, PPARA, PPARD, PPARG, PPARGC1A, PPARGC1B, PPM1L,
PPP1CA, PPP1CB, PPP1CC, PPT1, PPT2, PRKAA2, PRKAB2, PRKACA, PRKACB, PRKACG, PRKAG2, PRKD1, PRKD2, PRKD3, PRXL2B, PSAP, PTDSS1, PTDSS2, PTEN, PTGDS, PTGES, PTGES2, PTGES3, PTGIS, PTGR1,
PTGR2, PTGS1, PTGS2, PTPN13, RAB14, RAB4A, RAB5A, RAN, RGL1, RORA, RPP14, RUFY1, RXRA, RXRB, SACM1L, SAMD8, SAR1B, SBF1, SBF2, SC5D, SCAP, SCD, SCD5, SCP2, SEC23A,
SEC24A, SEC24B, SEC24C, SEC24D, SELENOI, SERPINA6, SGMS1, SGMS2, SGPL1, SGPP1, SGPP2, SIN3A, SIN3B, SLC10A1, SLC10A2, SLC22A5, SLC25A17, SLC25A20, SLC27A1, SLC27A2, SLC27A3, SLC27A5, SLC44A1, SLC44A2, SLC44A3,
SLC44A4, SLC44A5, SLC51A, SLC51B, SLCO1A2, SLCO1B1, SLCO1B3, SMARCD3, SMPD1, SMPD2, SMPD3, SMPD4, SP1, SPHK1, SPHK2, SPNS2, SPTLC1, SPTLC2, SPTLC3, SPTSSA, SPTSSB, SQLE, SRD5A1, SRD5A2, SRD5A3,
SREBF1, SREBF2, ST3GAL2, ST3GAL3, ST3GAL5, ST6GALNAC5, ST6GALNAC6, ST8SIA5, STAR, STARD10, STARD3, STARD3NL, STARD4, STARD5, STARD6, STARD7, STS, SULT2A1, SUMF1, SUMF2, SUMO2, SYNJ1, SYNJ2, TAFAZZIN, TBL1X,
TBL1XR1, TBXAS1, TECR, TECRL, TGS1, THEM4, THEM5, THRAP3, THRSP, TIAM2, TIPE1, TIPE2, TIPE3, TM7SF2, TMEM86B, TNFAIP8, TNFRSF21, TPTE, TPTE2, TRIB3, TSPO, TSPOAP1, TXNRD1, UBE2I, UGCG,
UGT1A9, UGT8, VAC14, VAPA, VAPB, VDR

Gene list: Metabolism of lipids
Link: https://reactome.org/PathwayBrowser/#/R-HSA-556833
